CLDN4 (Homo sapiens): relations recorded in MSigDB transcription factor motif sets

CLDN4 has its expression controlled by ALX1; ATP12A; CEBPA; ESRRA; HNF1A; JUN; LEF1; MAZ; SP1; TFCP2; TRAF4; VSX1.